Phenotype: abnormal actin cortical patch morphology during mitosis
Species: Schizosaccharomyces pombe
Database: PomBase single-locus phenotype annotations
Description: A physical cellular phenotype observed in the vegetative growth phase of the life cycle in which the size, shape, or structure of actin cortical patches is abnormal during mitosis.
Identifier: FYPO:0002374
Synonyms: abnormal actin cortical patch morphology during mitosis during vegetative growth; abnormal actin cortical patch morphology during mitotic nuclear division; abnormal actin patch morphology during mitosis; abnormal F-actin patch morphology during mitosis
Parent terms: is a abnormal actin cortical patch morphology

Genes whose perturbation gives this phenotype (1):
- cdc12 (cytokinetic formin Cdc12): cdc12-299 (amino_acid_deletion_and_mutation, Not assayed or wild type, microscopy) PMID:8834798
